pyridoxamine 5'-phosphate oxidase deficiency
Drosophila melanogaster, Alliance of Genome Resources disease annotations

A vitamin metabolic disorder characterized by vitamin B6 deficienc resulting in neonatal-onset of severe seizures that can be controlled with pyridoxal 5'-phosphate treatment that has material basis in homozygous or compound heterozygous mutation in PNPO on 17q21.32.

Identifier: DOID:0111329
Synonyms: PNPOD; PNPO deficiency; PNPO-Related Neonatal Epileptic Encephalopathy; Pyridoxal 5'-Phosphate-Dependent Epilepsy; pyridoxal phosphate-dependent seizures; pyridoxal phosphate-responsive seizures
Parent terms: is a vitamin metabolic disorder; is a epilepsy; is a Brain Hypoxia-Ischemia; is a Metabolic Brain Diseases
Evidence codes: IEA electronic annotation

Associated genes (1):
- sgll (sugarlethal): implicated, CEA (TI{TI}sgll<KI.hPNPO.D33V>) PMID:35217610; CEA (P{KK107976}unspecified) PMID:31261385; CEA (P{KK107976}unspecified) PMID:31506944; 4 more | implicated via orthology, IEA based on PNPO (Hsa), pnpo (Dre)
